# intermediate stratum of the VAP

Organism: Mus musculus (genes given as human orthologs)
Source: Harmonizome dataset Allen Brain Atlas Adult Mouse Brain Tissue Gene Expression Profiles
Set type: tissue
Association: gene-tissue associations by differential expression of gene across tissues
Measurement: gene expression by in situ hybridization

High expression (463):
MEIG1, ULBP1, EXOC7, ACVR2A, L2HGDH, CBR4, BCL2L2, LSM12, EIF4EBP2, CCDC42, LYPD1, PCSK9, NIFK, SMOC1, ILKAP, ACTG1, FAM241B, CAMK2D, HNF1B, GRHL1, NR2F1, EIF2AK3, NKAIN2, SNRNP27, GINS3,
EIF2B2, SERP2, KLRG1, NEGR1, EGLN2, RPS6KB1, OTULINL, PTBP3, ROR1, CSRNP2, PPP1R7, TAS1R2, FNDC4, MAPK8IP2, DIO3, VPS4A, TEX10, CPLX4, ERLEC1, GPRASP1, CHMP2B, ZNF148, MCEE, ZNF395, CFAP276,
KCNC4, ALG14, TNFSF4, NCAM2, ANKLE2, GARIN1B, ZXDC, AUP1, ATP2B4, AP5M1, MDP1, SMPD4, RFX3, YIPF5, XPO7, PTPN1, MACIR, TRHR, POLR2K, KRAS, POGLUT2, GNPAT, OXTR, OR2T1, STC2,
ZDHHC6, BNC1, TNFAIP3, CLDN19, KLK9, PRR3, CARM1, MMRN1, MTERF4, PTRH2, SSR3, SLC25A43, TPRG1, GPS2, DCAF7, SPPL3, B4GALNT3, PEX5, GATB, FBXL6, SLC2A3, CDH4, RMND1, FEM1A, SHPK,
PRELID2, NABP2, CDKN2C, FBXO6, C9orf85, ASCC2, MARCHF9, PLCZ1, CHCHD6, UCP2, PLXND1, CSTPP1, PDC, ZFAND5, BCORL1, SBSN, UXS1, EPB42, TOMM6, IKZF3, SHTN1, HBS1L, COMMD10, PRKCZ, TMEM39B,
KCTD6, ABHD16A, CRTC2, KIF23, KBTBD7, B3GNT4, MYH11, THRA, XDH, LAMB3, GPR85, NXNL1, SORBS2, CRACR2A, ILF2, EFTUD2, ZNRF2, VPS16, RIOK3, LOC102723545, IFT52, KCNV2, RGL1, CPA3, DKC1,
CCNE1, SLC16A14, XRCC6, HPS1, PAK3, DNAJC16, EFNA1, PPP4R3B, FGF2, ARL5B, MIOS, TCEAL5, YWHAB, RETREG2, PCGF1, SWI5, PKP1, RNF2, LMAN2L, BTK, POC1A, CMTR1, NAA40, AP1G2, ACTN4,
RSRC1, DDAH2, SHCBP1L, PINX1, HTR3A, FLOT1, CCND2, SHMT1, LHFPL1, FBF1, BLCAP, CHIC2, SLC2A10, PTPN6, NFU1, GABRA3, PRKAR1A, TSPAN13, SEC63, TRPC4AP, SLC75A1, COL23A1, SLC17A4, GLCE, PLA2G2C,
RDH12, ARHGEF7, CNOT1, FUT2, RAB24, COX7A2, PLA2G15, CENPN, PLPPR1, SCN5A, DHRS11, PRR12, ZDHHC21, HMCN1, ASTN1, YAP1, MRPL52, ECHDC2, RNF224, ATG10, GFM2, TFDP1, DHX30, PPOX, VTI1B,
CHEK1, FOXJ3, KCTD4, FAM110C, NECTIN1, LPL, BRINP3, PIF1, SSTR1, CDH16, AP1S1, ZNF250, PGBD1, WTIP, PECR, RBM10, MZB1, PODNL1, NRAS, LCMT1, NKAP, TSR3, SPACA1, TMEM9B, N4BP2L2,
IRF4, ZNF706, YIPF4, RAMP1, TCEAL9, FBXL16, PRKCI, NMT2, OR1N2, PCGF6, ACOT12, DSC3, MAGEB5, CCDC148, HNRNPUL2, ZDHHC5, TFPT, ALKBH2, GTF2F2, NOP16, HEMK2, RNF121, GNPNAT1, TOP2B, FAM149B1,
PROZ, KRT23, RAX, CYP3A5, ADGRG6, ZFP92, PRPH2, TM9SF2, RAB27A, NOL11, ANKRA2, CEP55, SRSF6, SSBP2, SLC52A2, PTX3, LIME1, KCNU1, CYP8B1, HINFP, ZNF613, UCMA, NLE1, ARHGAP19, DPY30,
NFYB, TRAF1, ENTPD6, GPR162, DNAJB11, SYN2, CDRT4, SLCO2B1, TRAPPC6B, FOXO1, PCYOX1, PAPSS2, QTRT1, HAUS8, EXOSC6, PNRC2, IL27, SLC4A10, LY6H, TTC14, SAA1, EEFSEC, CCDC137, GALNT18, RCC1,
POMK, CRISPLD1, ZNF316, SPRYD4, POLR3C, USP16, SH3PXD2A, ARMC7, FGD2, FBXO45, FCGR1A, MRPL11, ABCE1, RREB1, TWSG1, BRIP1, FAM181B, ARHGEF28, CHST1, ARF3, GDF1, TMEM120B, PDCD4, DIABLO, A1CF,
CD28, RNF167, DPPA2, SERTM1, C12orf57, TOX3, LMO7, NAA60, RPUSD1, CFAP53, MRPL27, FILIP1, ABCA8, NHSL1, PPP2CA, PRR16, TMEM138, MUCL3, MAPK1, CD2BP2, YPEL1, PNMT, CORO1A, RGS18, SNU13,
TLX1, FETUB, TPP1, CBX3, TMEM236, ZP2, TRIQK, CRYZL1, ABHD17C, TMEM52B, ERN2, SIX1, MBTD1, LANCL2, NUP43, INO80, MRPS31, FANCE, CLSPN, AASDH, SMAD3, BDH2, PRPH, NT5DC2, GALNT16,
VPS11, TEKT3, SLC35G6, TTC28, GMIP, USP10, NUCB2, CCDC60, DMBT1, EMC3, AIF1L, B3GALNT1, COCH, IFT38, APOOL, GET4, AUTS2, VPS28, FBXO42, CHL1, VPS54, NECAB2, POLR2B, CD68, SLITRK5,
C8orf34, RNF214, MACROD2, CLIP4, EPB41L4B, GRXCR2, MXD4, TGM5, CDH13, EPN2, ABR, AK5, CRIPT, RBFOX1, USH1C, FYCO1, CPNE6, LHX2, HRAS, CRB1, PCDH19, KIF18A, MIA2, PXDN, KNG1,
SOAT1, AP2M1, IL18BP, SLC15A1, ZCCHC3, GABRA2, PCDH11X, SLC35A4, OGFOD1, GTF2E1, HPCAL4, SERPINA6, XPOT

Low expression (692):
CEBPG, NMRAL1, TPRKB, PPIE, HEMGN, AWAT2, MRPS11, ZNF567, PALS2, AGTRAP, PTGER1, LPAR6, A4GALT, SLC35E2B, TIFA, CIB1, CAVIN4, H1-6, CENPO, GSR, FMO3, PAK4, OR10J5, MAGEA10, NAGS,
DSCC1, PHF5A, STK33, SBK3, TTK, ZNF251, LRG1, CDX4, CLEC4D, OR4K5, UBA7, DISP1, INAVA, LGI4, ADAMTSL3, DNAI2, OR52L1, SLC20A2, LGALS3BP, PAQR8, MAP7D3, CCDC120, PKN3, ACADL, SLC25A39,
SORBS3, FERMT3, UQCR10, CFH, GOLPH3, HSPG2, FAM78B, OSTF1, SLC38A2, ZSCAN5B, PPP1R21, PRDX1, ZAN, DNAH7, CLVS1, TANGO6, KBTBD12, PSEN2, NTN4, AZIN2, CIB3, PADI2, CA14, TMEM95, FAM227A,
COL4A5, ARHGEF10L, NUP54, LRRC8C, HIVEP1, BCL6B, ODAM, CD55, CLUH, NUS1, CCDC61, TTLL10, HORMAD1, OR52B4, WDCP, SERPINB1, CLDN22, CASP8, CRBN, TMEM250, CLEC14A, NDUFAF8, KIF13A, LYZ, FAM163A,
SNX19, LPO, ADSS1, UBE2U, LRIG3, PTGDS, PDP2, GP2, ZIC5, SPECC1, SLC16A1, LGI3, CDADC1, UROD, H3C15, C9orf72, DRC11, CDR2L, ENPEP, RPRD1B, DENND5B, RNF144A, KLC4, VWA8, DIP2B,
MVB12A, SPACA9, KRT31, PLIN3, FAM170A, LYPLA1, SCGN, IL17RE, KLK6, CTDSP1, CCR4, ST6GALNAC4, DNAJC5B, TRMU, CD151, SLAIN2, LTC4S, SFXN5, DENND6A, MBOAT1, NOTCH2, ABCB9, CARMIL1, KCNJ10, TPST2,
ITFG2, PPP1R14A, DDIT3, ZBTB7B, CD109, PRAM1, PHLPP1, CNDP1, SAMD10, ZCRB1, MKRN3, OR51E1, SOS2, GTPBP8, PTPN13, ARRDC5, ANXA5, RTN4IP1, NIF3L1, KCNJ8, TBX22, TSC22D3, PDCD6IP, NIPSNAP2, PLCB4,
G6PD, SUCLG1, TUBB1, METRN, PMP22, DTWD2, ALPI, ISCA2, B3GALNT2, WDR54, TSTD2, USP35, RBPJL, ZNF559-ZNF177, MGST2, GNGT1, DNAJC25, SYTL2, NR1H2, CCM2, ODAD4, SNUPN, PDCD1, PTRH1, N4BP3,
PIRT, SOD3, RHOA, PPTC7, ITGA7, SEPTIN7, SLC38A5, FFAR3, PAQR5, PSAT1, VWF, MBIP, KIFC3, FAF2, ATXN7, RAD50, NCF4, PUS7L, HCN2, STIP1, RINL, PCYOX1L, SLC2A2, ADHFE1, EYA4,
FANCC, FPR2, FUNDC2, OCIAD1, MCM8, SLC25A42, GRM6, UGT8, KLF15, CHCHD10, TIMM10, PRPF18, SDAD1, PRDX4, SOX13, LOC102723903, ERN1, CD3G, MUL1, OPALIN, FN3K, PPP3CC, CHCHD3, ENPP2, LCT,
MSL1, PNKP, ACSS2, TEKTL1, ARHGAP30, POM121L2, FAN1, RDH14, TST, CREG1, HADHB, CCDC97, NSD2, EEF1D, NPC1, GNB3, VEGFD, WDR25, TJP2, PREX2, SNAPIN, RCC2, OR10Q1, REG1B, SPESP1,
SCNM1, S100A4, PLCE1, SOWAHB, CLEC5A, LLGL1, SYNPO2L, PSMB9, AKAP12, CNNM2, MAF1, IMPDH1, TPH1, SUFU, IFNGR1, BAZ2B, TIMP3, LRCH2, TMEM171, CLDN12, PSMA6, STK24, ATRX, PTPRM, SOX15,
COL11A2, AMPD1, C1orf198, TPRA1, PIDD1, EYA3, BPNT1, COX6A1, LETM2, EOGT, CYP2R1, OXA1L, FRMD4B, LRCOL1, PLS1, QRICH2, CLDN11, CDR2, SEPTIN4, ULK1, PATL2, RBM48, CCR10, ABHD10, CAPN2,
EGFLAM, NANOS3, C6orf120, SEC24A, LTAP1, PLEKHG3, CRYBA2, IAH1, PHACTR4, RAB37, GEMIN6, PC, CYB5D1, PCDHGB3, NUDT18, HEMK1, CNN3, PTGFR, FMNL3, PEX13, ZDHHC9, NFATC2, NEIL1, CFAP126, MLPH,
ACTR5, LGMN, ATP6V1H, CARMIL2, ITPR3, STARD5, ANGPTL2, ITGA5, AIG1, SNRNP35, CAVIN1, PRDM11, TMEM132C, ADAM23, EIF2S2, ITGA8, KCNA2, PLBD2, SHROOM4, ITCH, GSN, CLSTN2, GRAMD2B, JUP, RINT1,
MORF4L1, PRND, CUBN, MIER1, SPATA3, VEGFB, SCN1A, CD63, MYO1A, SREBF1, CNTN6, ABCA1, AHNAK, C9orf50, ERVFRD-1, LOC101928991, KCNH8, C8G, CYP27A1, NRIP2, S100A1, ARHGEF10, GBGT1, ABCC2, GPX2,
EPAS1, CLIC4, SLC1A2, ABCC4, DGKI, HPSE, C1orf50, RAB33A, MCCC1, FYB1, GLB1L, HJURP, FADS6, SEMA3D, PHGDH, EMC8, CFL2, HAS3, KIF5A, SERPINA5, COX7B, NDUFAF5, PSTK, PLSCR5, TTC38,
FGF18, SP1, CDT1, SETBP1, SIRT1, CPM, TYMP, TSPAN8, ICMT, AP5B1, RASA4, MSANTD3, NPHS1, NDUFAB1, SGK1, LSM1, DIS3, KCNK15, PARPBP, MOG, PNN, FASTKD2, NAXE, ARHGAP12, NDRG1,
RBMS1, SYDE1, SEMA4C, TALDO1, GIP, EPHB1, SCRN2, MAP4K4, TMF1, MAP2K6, SEMA7A, TLCD3B, DOCK11, TNS1, DEPTOR, SLC25A25, APLP2, TJP3, PSMG2, HIP1R, OBSCN, LIG4, ZCCHC17, SGCZ, ZDHHC16,
TVP23A, TOM1L2, MSI1, LOC101929469, CTSV, COX5A, CDYL2, CENPI, UTF1, GTSE1, PPARD, LRRC10B, DNAH12, DLEC1, TMEM89, EIF1B, STK36, EPS15, TMEM67, PLEKHH1, SC5D, EFS, RPS20, ZNF790, EDN1,
VCL, CTNNAL1, TMEM71, TCIRG1, GSDME, PCYT2, DRC7, RBPMS, ATG3, KLHL9, C4orf36, DNHD1, CHCHD7, TMEM65, ERMARD, TTF2, CPEB2, ITGB1BP1, GPR107, SAR1B, DKK4, GATM, HAUS1, APCS, GOLIM4,
OR1J1, ANO10, DESI1, TM9SF4, DDX11, TIRAP, COASY, NDUFB5, CENPP, TRIM6-TRIM34, SRPRB, SESTD1, ANGPT4, DOCK8, CCL1, GUSB, RNF166, JRKL, TBC1D9B, TONSL, CPEB3, SLC12A3, TCF7L1, RACK1, STXBP3,
PIM3, CHML, SSPN, KCNIP4, NOP10, METTL21C, FBXO32, MSS51, CCN2, PHACTR3, DNAAF9, LPCAT1, ZBTB25, METTL26, CORO6, MRPS28, GLUL, ZMAT1, UBASH3A, TNNT1, TM2D2, MTM1, ZNF385B, CKMT2, PPP2R5D,
CA2, PSMB6, FDXACB1, NOXA1, GZMK, CNTN2, CRYAB, SLC6A13, OR4N5, TRIM66, NFASC, MROH1, DBX1, INPP5A, CLCN7, PEX16, GPR183, EPYC, RIMOC1, ITGB1, PLEKHD1, ANXA1, PJVK, RP1, PIEZO1,
PPP1R27, IMMP2L, NRG3, HR, C18orf54, KRT222, ESYT1, RASSF4, TMEM192, HELQ, ID1, GPC2, MAG, GJB1, TPO, SAT1, SLC2A1, HAO1, COX4I1, MRPL19, SLC39A13, ENO3, CERS2, EMB, TMEM62,
UBXN1, OGFOD2, ADAD2, SPAST, LOC728637, ONECUT1, DCAF8, RNF13, CLEC10A, STAMBPL1, EML3, SLC25A10, HAUS2, SNX9, SERPINF1, NR5A1, MBP, DEGS1, SMC6, CES5A, CLDN4, ITGAX, NDUFA10, KLF3, USF3,
FA2H, PLEKHM3, IFNLR1, TUBA3E, CDC50B, FAM216B, TTYH2, ASPA, GRIP2, APOBEC4, ACBD7, ELOVL1, C9orf152, ISCU, SCRT1, TMEM81, RND2, B4GALNT2, TBC1D15, RASSF9, ZBTB12, LRP2BP, FRYL, MANSC4, SPATA31F1,
MRPL18, GUCD1, SLU7, LSP1, SMARCA5, SLC4A9, NUP37, TMX3, RCAN2, TXNRD1, ZNF91, LHFPL6, ANXA9, SELENBP1, SMARCD2, DHDDS, GFER
